# Intermediate filaments

Organism: Homo sapiens
Source: HGNC gene groups

Intermediate filaments (IF) are proteins which are primordial components of the cytoskeleton and the nuclear envelope. They generally form filamentous structures 8 to 14 nm wide and intermediate in size between microtubules and microfilaments. This family of protein includes cytokeratins, vimentin, desmin, glial fibrillary acidic protein, neurofilament proteins and nestin. All IF proteins are structurally similar in that they consist of: a central rod domain which is arranged in coiled-coiled alpha-helices, with at least two short characteristic interruptions; an N-terminal non-helical domain (head) of variable length; and an C-terminal domain (tail) which is also non-helical and shows extreme length variation between different IF proteins.

Intermediate filaments Type III (5):
DES, GFAP, PRPH, SYNC, VIM

Intermediate filaments Type IV (6):
INA, NEFH, NEFL, NEFM, NES, SYNM

Lamins (LMN) (3):
LMNA, LMNB1, LMNB2

Beaded filament structural proteins (BFSP) (2):
- BFSP2 (beaded filament structural protein 2)
- BFSP1 (beaded filament structural protein 1)

Intermediate filament family orphans (IFFO) (2):
IFFO1 IFFO2

Keratins (KRT) (64):
- KRT222 (keratin 222)
- KRT42P (keratin 42, pseudogene)
- KRT80 (keratin 80)
- KRT88P (keratin 88, pseudogene)
- KRT23 (keratin 23)
- KRT26 (keratin 26)
- KRT1 (keratin 1)
- KRT223P (keratin 223, pseudogene)
- KRT17 (keratin 17)
- KRT4 (keratin 4)
- KRT73 (keratin 73)
- KRT7 (keratin 7)
- KRT28 (keratin 28)
- KRT76 (keratin 76)
- KRT10 (keratin 10)
- KRT36 (keratin 36)
- KRT39 (keratin 39)
- KRT41P (keratin 41, pseudogene)
- KRT71 (keratin 71)
- KRT37 (keratin 37)
- KRT8 (keratin 8)
- KRT78 (keratin 78)
- KRT86 (keratin 86)
- KRT15 (keratin 15)
- KRT27 (keratin 27)
- KRT81 (keratin 81)
- KRT87P (keratin 87, pseudogene)
- KRT2 (keratin 2)
- KRT12 (keratin 12)
- KRT74 (keratin 74)
- KRT31 (keratin 31)
- KRT33B (keratin 33B)
- KRT19 (keratin 19)
- KRT85 (keratin 85)
- KRT16 (keratin 16)
- KRT13 (keratin 13)
- KRT72 (keratin 72)
- KRT90P (keratin 90, pseudogene)
- KRT34 (keratin 34)
- KRT224P (keratin 224, pseudogene)
- KRT83 (keratin 83)
- KRT77 (keratin 77)
- KRT79 (keratin 79)
- KRT84 (keratin 84)
- KRT89P (keratin 89, pseudogene)
- KRT3 (keratin 3)
- KRT40 (keratin 40)
- KRT5 (keratin 5)
- KRT43P (keratin 43, pseudogene)
- KRT18 (keratin 18)
- KRT14 (keratin 14)
- KRT6A (keratin 6A)
- KRT82 (keratin 82)
- KRT25 (keratin 25)
- KRT35 (keratin 35)
- KRT24 (keratin 24)
- KRT6B (keratin 6B)
- KRT33A (keratin 33A)
- KRT9 (keratin 9)
- KRT38 (keratin 38)
- KRT75 (keratin 75)
- KRT6C (keratin 6C)
- KRT32 (keratin 32)
- KRT20 (keratin 20)

Identifier: HGNC group 607
Child terms with annotated genes: Intermediate filaments Type III (5); Intermediate filaments Type IV (6); Lamins (LMN) (3); Beaded filament structural proteins (BFSP) (2); Intermediate filament family orphans (IFFO) (2); Keratins (KRT) (64)
